# PMC7412063 F4

Organism: Homo sapiens
Source: Enrichr library PFOCR Pathways 2023
Set type: genes read from a pathway figure of a published paper
Resource: https://pfocr.wikipathways.org/

Genes (10):
ABL1, ACAN, ATM, CP, GLS, GZMB, OAF, PGLYRP1, PLA2G2E, PLK1

Study: PMC7412063
